# LINC01867

Organism: Homo sapiens
Source: Enrichr library lncHUB lncRNA Co-Expression
Set type: genes whose expression correlates most with the named gene across public RNA-seq samples
Resource: https://amp.pharm.mssm.edu/lnchub/

Genes (100):
- UTF1 (undifferentiated embryonic cell transcription factor 1)
- PIF1 (PIF1 5'-to-3' DNA helicase)
- MAGOHB (mago homolog B, exon junction complex subunit)
- TPI1 (triosephosphate isomerase 1)
- DND1 (DND microRNA-mediated repression inhibitor 1)
- DPPA4 (developmental pluripotency associated 4)
- TPRX1 (tetrapeptide repeat homeobox 1)
- ZNF492 (zinc finger protein 492)
- C13orf42 (chromosome 13 open reading frame 42)
- NODAL (nodal growth differentiation factor)
- VENTX (VENT homeobox)
- SALL4 (spalt like transcription factor 4)
- LIN28A (lin-28 RNA binding posttranscriptional regulator A)
- TRIM64 (tripartite motif containing 64)
- ARID3B (AT-rich interaction domain 3B)
- ABHD12B (abhydrolase domain containing 12B)
- HOXB1 (homeobox B1)
- DPPA3 (developmental pluripotency associated 3)
- HES3 (hes family bHLH transcription factor 3)
- PRR23B (proline rich 23B)
- TERF1 (telomeric repeat binding factor 1)
- ZNF157 (zinc finger protein 157)
- POU5F1B (POU class 5 homeobox 1B)
- TRIM71 (tripartite motif containing 71)
- GCK (glucokinase)
- FRAT2 (FRAT regulator of Wnt signaling pathway 2)
- TET1 (tet methylcytosine dioxygenase 1)
- TRIM64B (tripartite motif containing 64B)
- LIN28B (lin-28 RNA binding posttranscriptional regulator B)
- C19orf85 (chromosome 19 open reading frame 85)
- ZIC3 (Zic family zinc finger 3)
- TEAD4 (TEA domain transcription factor 4)
- ZNF682 (zinc finger protein 682)
- GDF3 (growth differentiation factor 3)
- SPSB2 (splA/ryanodine receptor domain and SOCS box containing 2)
- ZNF534 (zinc finger protein 534)
- CDX4 (caudal type homeobox 4)
- CRIPTO (cripto, EGF-CFC family member)
- ZSCAN10 (zinc finger and SCAN domain containing 10)
- MIXL1 (Mix paired-like homeobox)
- TNFRSF8 (TNF receptor superfamily member 8)
- IGF2BP1 (insulin like growth factor 2 mRNA binding protein 1)
- FLVCR1 (FLVCR choline and heme transporter 1)
- NLRP2 (NLR family pyrin domain containing 2)
- DNMT3B (DNA methyltransferase 3 beta)
- SLC7A3 (solute carrier family 7 member 3)
- ZNF676 (zinc finger protein 676)
- ORC1 (origin recognition complex subunit 1)
- DPPA2 (developmental pluripotency associated 2)
- IL13 (interleukin 13)
- ZFP57 (ZFP57 zinc finger protein)
- CECR2 (CECR2 histone acetyl-lysine reader)
- ZFP42 (ZFP42 zinc finger protein)
- LOX (lysyl oxidase)
- NUDT15 (nudix hydrolase 15)
- TRIM60 (tripartite motif containing 60)
- POU5F1 (POU class 5 homeobox 1)
- SEMA6A (semaphorin 6A)
- GPR19 (G protein-coupled receptor 19)
- TRIM75 (tripartite motif containing 75)
- FAM9C (family with sequence similarity 9 member C)
- ZYG11A (zyg-11 family member A, cell cycle regulator)
- ZNF716 (zinc finger protein 716)
- JARID2 (jumonji and AT-rich interaction domain containing 2)
- ZNF878 (zinc finger protein 878)
- ZSCAN2 (zinc finger and SCAN domain containing 2)
- DNMT3L (DNA methyltransferase 3 like)
- CFAP95 (cilia and flagella associated protein 95)
- SIGLECL1 (SIGLEC family like 1)
- GBX2 (gastrulation brain homeobox 2)
- HESX1 (HESX homeobox 1)
- ZNF723 (zinc finger protein 723)
- TLE7 (TLE family member 7)
- DUXA (double homeobox A)
- PRDM14 (PR/SET domain 14)
- TRIML2 (tripartite motif family like 2)
- CDC25A (cell division cycle 25A)
- TMSB15B (thymosin beta 15B)
- NRN1L (neuritin 1 like)
- LYZL1 (lysozyme like 1)
- ZNF99 (zinc finger protein 99)
- MAD2L2 (mitotic arrest deficient 2 like 2)
- GRM4 (glutamate metabotropic receptor 4)
- USP44 (ubiquitin specific peptidase 44)
- ZNF600 (zinc finger protein 600)
- KLF17 (KLF transcription factor 17)
- FOXH1 (forkhead box H1)
- CENPVL1 (centromere protein V like 1)
- PHC1 (polyhomeotic homolog 1)
- L1TD1 (LINE1 type transposase domain containing 1)
- VRTN (vertebrae development associated)
- ZNF398 (zinc finger protein 398)
- SEPHS1 (selenophosphate synthetase 1)
- ZNF589 (zinc finger protein 589)
- MRS2 (magnesium transporter MRS2)
- FAM240A (family with sequence similarity 240 member A)
- SERPINB9 (serpin family B member 9)
- NLRP7 (NLR family pyrin domain containing 7)
- REC114 (REC114 meiotic recombination protein)
- NANOG (Nanog homeobox)
